# Mouse 296 CA3

Organism: Mus musculus
Source: Enrichr library Allen Brain Atlas 10x scRNA 2021
Set type: marker genes of a cell type
Resource: https://portal.brain-map.org/

Up-regulated or higher (77):
Aqp11, Stk3, Efnb3, Nectin3, Cpne6, Dbn1, Col6a1, Efnb2, Fbxo36, Snx1, Rnf182, Zfp207, Ralgps2, Lyst, Efna3, Fam13a, Stim2, Tead1, Akap13, Kcnc3, Ccnd1, Eif3e, Aldh3a2, Slitrk4, Mindy3,
Tmem150c, Prkab2, Tmem59l, Kdm2b, Flrt3, Ksr1, Eef1b2, Orai2, Crtc1, Mrpl33, Tnfrsf21, Faah, Ssr3, Ndn, Bok, Fam117b, St7, Htr4, Sfswap, Jun, Gdap2, Focad, Parva, Ppp1r13b, Ezh1,
Socs2, Rps15a, Cpne2, Kdm5b, 1500009L16Rik, Slit1, Hap1, Fam220a, Mettl23, Insig2, Chd4, Ar, Ppp2r3a, Adam15, Rbm4b, Parp8, Trank1, Sh3bp5, Glt8d1, Lrrn2, Fbxo38, Tspan9, Bag4, Rassf8, Arhgef25,
Phip, Sipa1l3

Down-regulated or lower (28):
- Cacnb4 (calcium channel, voltage-dependent, beta 4 subunit)
- Kcnh7 (potassium voltage-gated channel, subfamily H (eag-related), member 7)
- Dgki (diacylglycerol kinase, iota)
- Bend6 (BEN domain containing 6)
- Efhd2 (EF hand domain containing 2)
- Asic2 (acid-sensing ion channel 2)
- Tmsb10b (thymosin beta 10b)
- Tmsb10 (thymosin beta 10)
- Ablim1 (actin-binding LIM protein 1)
- Pkig (protein kinase inhibitor, gamma)
- Hecw1 (HECT, C2 and WW domain containing E3 ubiquitin protein ligase 1)
- Magi1 (membrane associated guanylate kinase, WW and PDZ domain containing 1)
- Mef2c (myocyte enhancer factor 2C)
- Stxbp5l (syntaxin binding protein 5-like)
- Gabra1 (gamma-aminobutyric acid type A receptor subunit alpha 1)
- Cyrib (CYFIP related Rac1 interactor B)
- Gap43 (growth associated protein 43)
- Serpini1 (serine (or cysteine) peptidase inhibitor, clade I, member 1)
- Itpr1 (inositol 1,4,5-trisphosphate receptor 1)
- Tspan5 (tetraspanin 5)
- Etl4 (enhancer trap locus 4)
- Adcy1 (adenylate cyclase 1)
- Cit (citron)
- Asap1 (ArfGAP with SH3 domain, ankyrin repeat and PH domain1)
- Hecw2 (HECT, C2 and WW domain containing E3 ubiquitin protein ligase 2)
- Stmn1 (stathmin 1)
- Cntn3 (contactin 3)
- Cntn5 (contactin 5)
